# RBCK1 (RANBP2-type and C3HC4-type zinc finger containing 1)

Organism: Homo sapiens
Source: ChEA3 tissue library, all tissues
Content: genes co-expressed with the factor in samples of this tissue

Co-expressed genes (300):
DAZ1, TFF2, AGR2, OVOL2, OGFR, MKNK2, LRP10, PARP10, TMEM259, ARFGAP1, CTDSP1, MOGS, SEPTIN9, SBNO2, INF2, KIAA2013, SDF4, MGAT4B, GNB2, ZNF865, STAT6, P4HB, PPP6R1, ATXN2L, ANAPC2,
DNM2, FBRS, GAA, ACADVL, SART1, PPP1R12C, TRIM25, TCIRG1, NUCB1, GRINA, TRIB3, HLA-A, RUSF1, LMF2, ANXA11, GAK, TYK2, MINK1, AKT1, TNFRSF14, RAB5C, SCAF1, TRABD, TRAPPC14, CSK,
EPS8L2, HDAC10, ADISSP, INTS1, CIC, SBF1, PGAP6, EML3, MAP3K11, EFHD2, UPF1, GRK2, HELZ2, ZYX, MBOAT7, SLC38A10, PNPLA6, KHNYN, PLXNB2, TAOK2, ABCD1, CSNK1G2, TGFB1, FLII, TFE3,
PXN, LASP1, PCNX3, UNC93B1, MVP, BAG6, NBEAL2, TMEM250, TAP1, AKR7A3, ISY1-RAB43, AP1G2, ERF, TNFRSF1A, CAPNS1, NADK, CAPN15, CAPN1, RPS6KA4, LGALS3BP, LENG8, SNRNP70, APH1A, TMBIM1, KLF16,
ABCA7, DGKQ, SH3BP1, NAGLU, ZMIZ2, LY6E, LRP5, CTDNEP1, RXRA, ATP13A1, MGAT1, CENPB, SLC4A2, CLASRP, INPPL1, GNAI2, FASTK, SUN2, CHMP4B, MLLT6, MBD6, RRBP1, EHBP1L1, PKN1, SH2B1,
IRAK1, ARAP1, SHKBP1, MAN2C1, SYVN1, ARHGAP27, CMTR1, AKT1S1, SECTM1, HGS, PACS1, VASP, INO80E, HDAC7, MIB2, ARSA, RAB35, SCYL1, ARHGEF1, ARHGEF2, MAPKAPK2, ENTPD6, NPEPL1, FBXW5, GHDC,
STXBP2, ESRRA, REPIN1, AP5Z1, BCL3, PRKCSH, ENGASE, CHPF, USF2, SMG5, MED25, TAF1C, NCOR2, PIEZO1, REXO1, PHC2, PACSIN2, WASH2P, ARHGEF18, LRCH4, XAB2, ZSWIM8, SZRD1, MARK2, ERGIC1,
CRTC2, TMEM63B, SEC61A1, CLCN7, SLC16A3, SLC39A7, ADAM15, TPCN1, CHPF2, MAFK, CANT1, RAB1B, DCAF15, SKIC2, DPP7, ITPR3, CPSF1, BTBD2, NELFB, SYMPK, CLPTM1, TMEM129, RARA, IKBKG, ADAM8,
SLC17A9, ZNF768, WDTC1, TICAM1, ATXN7L3, IMPDH1, FURIN, CEP170B, MGRN1, TPD52L2, RAB43, KAT2A, HLA-B, FOXA3, ABHD17A, AGRN, ACTN4, PPP6R2, RNH1, ZNF787, GRAMD1A, STK40, BCL9L, SLC12A9, FKBP8,
AMPD2, TEPSIN, IRF7, DVL1, UBE2Z, ZNF316, MED15, PBX2, TNIP1, TMEM214, PFKL, TNRC18, WDR81, RXRB, AP3D1, FLOT1, NDOR1, LAMA5, SCRIB, BCL2L1, UNC13D, ABTB1, NOP53, PTPN23, ELMO3,
SH3GLB2, SHFL, ATG9A, PPP1R18, ARHGAP4, NAPRT, PCYT2, SEMA4B, ZDHHC5, HS1BP3, CORO1B, DENND4B, DNAJC5, TAGLN2, CNOT3, U2AF2, GRN, RFNG, MAP3K3, SLC2A4RG, PRKCD, NCLN, NFE2L1, HLA-C, FBXL6,
JADE2, PRMT2IP, TM9SF4, TNK2, PYGB, TRAF7, ANO9, LONP1, GRK6, MYO9B, SIPA1, IRF2BP1, PML, TMEM94, ELF4, CDC42EP1, GIPC1, MAN1B1, POLRMT, SERINC2, ZDHHC7, SELENOO, BAX, GPAA1, TMED9
